Organism: Homo sapiens
Source: Probes & Drugs

Targets (8):
- CHRM1 (cholinergic receptor muscarinic 1): antagonist
- CHRM2 (cholinergic receptor muscarinic 2): antagonist
- CHRM3 (cholinergic receptor muscarinic 3): antagonist
- CHRM4 (cholinergic receptor muscarinic 4): antagonist
- CHRM5 (cholinergic receptor muscarinic 5): antagonist
- HRH1 (histamine receptor H1): antagonist
- LMNA (lamin A/C): biochemical pActivity 4.45
- MAPT (microtubule associated protein tau): biochemical pActivity 6.8

Compound: THONZYLAMINE
